Organism: Saccharomyces cerevisiae
Source: Enrichr library PPI Hub Proteins
Set type: proteins that physically interact with the named protein or belong to its complex
Resource: http://amp.pharm.mssm.edu/X2K

Genes (193):
ACTB, AGO, AIM45, ARB1, ARP7, ARRB1, ARRB2, ARX1, ATG9, BCH1, BET3, BRX1, BUD14, BUD20, BUD22, CAB5, CCDC47, CCL1, CDC14, CDC24, CDC33, CDC55, CFT1, CG14732, CGR1,
CIC1, CLA4, CPR92A, CYS4, DDX17, DDX21, DDX3Y, DDX5, DDX50, DHX9, EBNA1BP2, EGD2, EIF2C1, EIF2C2, ELO3, ERD2, ERG13, ERP1, ESR2, FAL1, FAP1, FNBP4, FPR4, FUN12, GABARAP,
GABARAPL1, GABARAPL2, GCM2, GCOM1, GK001, GPT2, GRINL1A, HCA4, HHF1, HIST1H1A, HIST1H1D, HIST1H2BI, HRB1, HRP1, HSP67BA, HSP78, HTB2, HTL1, ICE2, IFA38, ILF2, IMD3, IPI1, KGD1, KGD2,
LOC1, LPD1, LSM6, MAK21, MAK5, MAP3K14, MBT, MCD1, MEC1, MED2, MKNK2, MRD1, MRS4, MSH3, MSN2, MSS116, MYO4, NCL, NEDD8, NFKB2, NOC2, NOG1, NOP13, NOP56, NOP7,
NOT3, NSA1, NTE1, OLE1, ORC2, OXA1, PDR12, PHO4, PIC2, POL12, POXM, PRP28, PRPF40A, PSA1, PSE1, PUF60, PUS1, PWP2, RAD23, RASSF8, RBM25, RBM39, RBMXL1, REF2, RFC2,
RGD1, RIX7, RLI1, RNA14, RPD3, RPF1, RPL13A, RPL15, RPL17P39, RPL18A, RPL21, RPL23A, RPL2A, RRP5, RRS1, RSR1, RTS1, SAC1, SBP1, SDA1, SEC16, SEC23, SEC27, SEC31, SEN1,
SFB2, SGOL1, SKI3, SLAM, SLC1, SLC2A4, SMX2, SPO7, SRRM2, SSB1, SSB2, SSF1, STAU1, STE2, SUA7, SUP35, SWA2, SYS1, TAF1, TAF13, TAF6, TEF1, THOC4, THP2, TIF34,
TIF5, TIF6, TOP1, TOP2A, TOP2B, TRS20, TSC13, U2AF1, U2AF2, UBP3, URA7, VIP1, VTC1, YBP1, YDJ1, YME2, YTM1, YWHAB

Gene list: RPL7A
